Organism: Macaca mulatta
Source: Gene Ontology annotations
Aspect: biological process
Evidence codes: IBA biological aspect of ancestor; IEA electronic annotation

Genes annotated directly (2):
- YIPF5 (Yip1 domain family member 5): involved in, IBA; IEA
- GAS1 (growth arrest specific 1): involved in, IBA; IEA

Genes annotated directly: involved in, IEA (4):
LRRK2, RINT1, RNF139, SHISA5

Further genes annotated to more specific terms (3):
SORL1, TBC1D20, STX18

GO term: regulation of ER to Golgi vesicle-mediated transport
Any process that modulates the rate, frequency, or extent of ER to Golgi vesicle-mediated transport, the directed movement of substances from the endoplasmic reticulum (ER) to the Golgi, mediated by COP II vesicles. Small COP II coated vesicles form from the ER and then fuse directly with the cis-Golgi. Larger structures are transported along microtubules to the cis-Golgi.
Identifier: GO:0060628
Parent terms: is a regulation of intracellular transport; is a regulation of vesicle-mediated transport
Regulates: regulates endoplasmic reticulum to Golgi vesicle-mediated transport
Child terms with annotated genes: positive regulation of ER to Golgi vesicle-mediated transport (3)
